ARMCX4 (Homo sapiens): relations recorded in curated interaction databases

ARMCX4 interacts with AIFM1 (BioGRID) [PMID 34079125]; AKAP1 (BioGRID) [PMID 34079125]; ATN1 (IntAct) [PMID 32814053]; CRYAA (BioGRID) [PMID 24453475]; DPAGT1 (IntAct/BioGRID) [PMID 28514442, 33961781]; EXD2 (BioGRID) [PMID 32877691]; FKBP8 (BioGRID) [PMID 32877691]; HUNK (IntAct) [PMID 35914814]; KLK6 (IntAct) [PMID 32814053]; MTCH2 (BioGRID) [PMID 32877691]; OCIAD1 (BioGRID) [PMID 32877691]; PRKACB (BioGRID) [PMID 33961781]; RHOT2 (BioGRID) [PMID 32877691]; RMDN3 (BioGRID) [PMID 32877691].